Regulator (lncRNA or gene): SLC7A11-AS1 (SLC7A11 antisense RNA 1)
Species: Homo sapiens
Database: LncTarD

Negatively regulated targets (1):
- SLC7A11 (solute carrier family 7 member 11): Epithelial ovarian cancer, cancer progression(-);cell migration(-); PMID 29441937
